Organism: Mus musculus
Source: Gene Ontology annotations
Aspect: biological process
Evidence codes: IDA direct assay; IEA electronic annotation; ISO sequence orthology; ISS sequence or structural similarity

Genes annotated directly (4):
- Prkca: involved in, ISO
- Prkcb: involved in, ISS; IEA; ISO
- Prkcd: involved in, IDA PMID:15731106
- Slc26a6 (solute carrier family 26, member 6): involved in, ISS; ISO

GO term: protein kinase C signaling
A series of reactions, mediated by the intracellular serine/threonine kinase protein kinase C, which occurs as a result of a single trigger reaction or compound.
Identifier: GO:0070528
Synonyms: PKC signal transduction; protein kinase C signal transduction
Parent terms: is a intracellular signal transduction
